Organism: Homo sapiens
Source: miEAA, miRTarBase mature

microRNAs (2):
hsa-miR-197-3p, hsa-miR-375-3p

microRNA set: RAB28
